Organism: Homo sapiens
Source: Alliance of Genome Resources disease annotations
Evidence codes: IAGP association of genotype and phenotype

Associated genes (1):
- ZNF408 (zinc finger protein 408): implicated, IAGP

Disease: retinitis pigmentosa 72
A retinitis pigmentosa that has material basis in mutation in the ZNF408 gene on chromosome 11p11.
Identifier: DOID:0110395
Synonyms: RP72
Parent terms: is a autosomal recessive disease; is a retinitis pigmentosa
